Organism: Gallus gallus
Source: Gene Ontology annotations
Aspect: biological process
Evidence codes: IBA biological aspect of ancestor; IEA electronic annotation; IMP mutant phenotype

Genes annotated directly (2):
- SHH (sonic hedgehog): involved in, IMP (occurs in ciliary marginal zone) PMID:15759272
- A0A8V0ZJZ3: involved in, IBA

Genes annotated directly: involved in, IEA (5):
WHRN, TULP1, CRB2, RPE65, POC1B

Further genes annotated to more specific terms (19):
A0A8V0YC42 A0A8V0YE07 ADGRV1 BBS12 BSG CDH23 CDHR1 CLRN1 IQCB1 NPHP3 NXNL1 NXNL2 PROM1 SLC2A1 SPATA7 USH1C USH1G USH2A USP45

GO term: retina homeostasis
A tissue homeostatic process involved in the maintenance of an internal equilibrium within the retina of the eye, including control of cellular proliferation and death and control of metabolic function.
Identifier: GO:0001895
Parent terms: is a tissue homeostasis
Child terms with annotated genes: photoreceptor cell maintenance (20); homeostasis of number of retina cells (1)
